SKI (SKI proto-oncogene) (part 4 of 5)
Homo sapiens, GTRD 20.06

Method: at least one ChIP-seq meta-cluster of the factor in the promoter, -1000 to +100 bp from the transcription start site

Bound genes, continued:
MECR, MED1, MED12L, MED13, MED13L, MED14, MED15, MED18, MED20, MED23, MED24, MED25, MED26, MED27, MED30, MED4, MED9, MEF2A, MEF2C, MEF2D, MEGF8, MEGF9, MEIOC, MEIS2, MELK,
MELTF, MELTF-AS1, MEMO1, MEMO1P4, MEN1, MEP1A, MEPCE, MERTK, MESD, MET, METAP1, METAP1D, METAP2, Metazoa_SRP, METRNL, METTL1, METTL15, METTL17, METTL18, METTL21A, METTL23, METTL25, METTL25B, METTL26, METTL27,
METTL2A, METTL2B, METTL4, METTL5, METTL6, METTL9, MEX3A, MEX3B, MEX3C, MEX3D, MFAP3, MFAP4, MFF, MFF-DT, MFGE8, MFHAS1, MFNG, MFSD1, MFSD11, MFSD12, MFSD2A, MFSD6, MFSD8, MGAT1, MGAT4B,
MGAT5, MGAT5B, MGC16275, MGME1, MGRN1, MGST1, MGST2, MGST3, MHENCR, MIA2, MIA2-AS1, MIA3, MIAT, MIB1, MIB2, MICA, MICAL1, MICAL2, MICAL3, MICALL1, MICB, MICOS10, MICOS10-DT, MICOS13, MICU1,
MICU2, MID1IP1, MIDEAS, MIDEAS-AS1, MIDN, MIEF1, MIEN1, MIER1, MIER2, MIER3, MIF, MIF4GD, MIF4GD-DT, MIGA1, MIGA2, MIIP, MILIP, MILR1, MIMS1, MINCR, MINDY1, MINPP1, MIOS, MIPEP, MIPEPP3,
MIPOL1, MIR100HG, MIR1208, MIR1284, MIR1302-3, MIR142HG, MIR145, MIR150, MIR153-1, MIR1538, MIR155HG, MIR17HG, MIR181A2HG, MIR188, MIR1915, MIR1915HG, MIR194-2HG, MIR199B, MIR200B, MIR210, MIR210HG, MIR2113HG, MIR223HG, MIR22HG, MIR23A,
MIR26B, MIR27A, MIR300, MIR3131, MIR3143, MIR3153, MIR3154, MIR3180-4, MIR3180-5, MIR3181, MIR3188, MIR3189, MIR3190, MIR3199-2, MIR3202-2, MIR320C1, MIR345, MIR3613, MIR3621, MIR3646, MIR3661, MIR3663, MIR3665, MIR3678, MIR375,
MIR378A, MIR3912, MIR3945HG, MIR4258, MIR4317, MIR4422HG, MIR4425, MIR4437, MIR4448, MIR4449, MIR4453HG, MIR4466, MIR4487, MIR449C, MIR4505, MIR4512, MIR4513, MIR4515, MIR4519, MIR4521, MIR4522, MIR4525, MIR4530, MIR4638, MIR4645,
MIR4672, MIR4673, MIR4674, MIR4703, MIR4710, MIR4716, MIR4727, MIR4733, MIR4734, MIR4736, MIR4752, MIR4754, MIR4777, MIR4787, MIR4795, MIR5091, MIR5093, MIR5188, MIR5194, MIR532, MIR548AW, MIR548H2, MIR549A, MIR550B1, MIR5684,
MIR5695, MIR5696, MIR5707, MIR5708, MIR5787, MIR6068, MIR6081, MIR6089, MIR618, MIR638, MIR641, MIR6737, MIR6753, MIR6771, MIR6781, MIR6790, MIR6813, MIR6815, MIR6821, MIR6853, MIR6871, MIR7-3, MIR7-3HG, MIR7155, MIR759,
MIR760, MIR762HG, MIR7845, MIR7973-1, MIR9-1HG, MIR933, MIR99AHG, MIRLET7I, MIRLET7IHG, MIS12, MIS18BP1, MISFA, MISO1, MISP3, MITD1, MIX23, MIXL1, MKI67, MKKS, MKLN1, MKLN1-AS, MKNK1, MKNK2, MKRN1, MKRN2,
MKRN3, MKS1, MLC1, MLEC, MLF2, MLH1, MLKL, MLLT1, MLLT10, MLLT3, MLLT6, MLX, MLXIP, MLYCD, MMD, MMP11, MMP15, MMP2, MMP20, MMP24OS, MMP9, MMS19, MMS22L, MMUT, MNAT1,
MND1, MNDA, MNT, MOAP1, MOB1A, MOB1B, MOB3A, MOB3B, MOB4, MOCOS, MOGS, MON1A, MON1B, MON2, MORC2, MORC3, MORN1, MORN5, MOSPD1, MOSPD2, MOV10L1, MPC1, MPC2, MPDZ, MPG,
MPHOSPH10, MPHOSPH6, MPHOSPH8, MPHOSPH9, MPIG6B, MPLKIP, MPO, MPP1, MPP2, MPPE1, MPST, MPV17, MPV17L2, MPZ, MPZL1, MR1, MRAP2, MRAS, MRC2, MREG, MRFAP1, MRFAP1L2, MRGBP, MRGPRG-AS1, MRM2,
MRM3, MRNIP, MRNIP-DT, MRO, MROCKI, MROH7, MROH8, MRPL1, MRPL10, MRPL11, MRPL12, MRPL14, MRPL15, MRPL16, MRPL17, MRPL2, MRPL20, MRPL20-AS1, MRPL21, MRPL22, MRPL24, MRPL27, MRPL28, MRPL3, MRPL30,
MRPL33, MRPL34, MRPL35, MRPL38, MRPL39, MRPL4, MRPL40, MRPL41, MRPL44, MRPL46, MRPL47, MRPL48, MRPL49, MRPL50, MRPL51, MRPL52, MRPL53, MRPL54, MRPL55, MRPL57, MRPL58, MRPL9, MRPS10, MRPS11, MRPS12,
MRPS14, MRPS15, MRPS16, MRPS17, MRPS18A, MRPS18B, MRPS18C, MRPS2, MRPS21, MRPS23, MRPS24, MRPS26, MRPS31, MRPS31P5, MRPS33, MRPS34, MRPS35, MRPS6, MRPS7, MRRF, MRS2, MRTFA, MRTFB, MS4A14, MS4A15,
MS4A3, MS4A4A, MS4A4E, MS4A6A, MS4A7, MSANTD2, MSANTD2-AS1, MSANTD3, MSANTD4, MSH3, MSH5, MSH5-SAPCD1, MSH6, MSI2, MSL1, MSL2, MSL3, MSMO1, MSMP, MSN, MSRB1, MSRB2, MSRB3, MSTO1, MT1G,
MT2A, MTA1, MTA1-DT, MTA3, MTARC2, MTBP, MTCH1, MTCH2, MTCL2, MTCO3P47, MTCP1, MTDH, MTERF1, MTERF3, MTERF4, MTF1, MTF2, MTFP1, MTFR1L, MTFR2, MTG1, MTG2, MTHFD1, MTHFD1L, MTHFD2,
MTHFD2L, MTHFR, MTIF2, MTIF3, MTLN, MTMR10, MTMR12, MTMR14, MTMR2, MTMR3, MTMR4, MTMR8, MTMR9, MTNAP1, MTO1, MTOR, MTR, MTRES1, MTRF1L, MTRFR, MTRR, MTSS1, MTSS2, MTURN, MTUS1,
MTUS1-DT, MTX1, MTX2, MUC1, MUC12-AS1, MUL1, MUS81, MUTYH, MVB12A, MVB12B, MX1, MX2, MXD1, MXD4, MXI1, MXRA7, MXRA8, MYADM, MYB, MYBBP1A, MYBL2, MYBPC1, MYBPC2, MYBPH, MYC,
MYCBP, MYCBP2, MYCBP2-AS1, MYCL, MYD88, MYDGF, MYEOV, MYG1, MYH10, MYH9, MYH9-DT, MYL11, MYL12-AS1, MYL12A, MYL12B, MYL5, MYL6, MYL6B-AS1, MYLIP, MYLK, MYLK3, MYNN, MYO15A, MYO18A, MYO19,
MYO1A, MYO1B, MYO1C, MYO1E, MYO1F, MYO1G, MYO5B, MYO7A, MYOM1, MYOM3, MYORG, MYOZ1, MYRF, MYRIP, MYSM1, MZF1, MZT2A, MZT2B, N4BP2, N4BP2L1, N4BP2L2, N4BP3, NAA16, NAA20, NAA30,
NAA35, NAA38, NAA40, NAA50, NAA50P2, NAA60, NAA80, NAAA, NAB1, NAB2, NABP1, NABP2, NACA, NACC1, NACC2, NADK, NADK2, NADSYN1, NAE1, NAF1, NAGA, NAGK, NAGLU, NAGPA, NAIF1,
NALT1, NAMPT, NAMPT-AS1, NANOS3, NANP, NANS, NAP1L1, NAP1L4, NAPA, NAPB, NAPEPLD, NAPG, NARS1, NAT9, NATD1, NAV2, NAXD, NBAS, NBEAL2, NBN, NBPF1, NBPF11, NBPF12, NBPF14, NBPF19,
NBPF25P, NBPF26, NBPF3, NBPF9, NBR1, NCAPD2, NCAPG, NCAPG2, NCAPH, NCAPH2, NCBP2, NCBP2AS2, NCBP3, NCDN, NCEH1, NCF2, NCF4, NCK1-DT, NCK2, NCKAP1, NCKAP1L, NCKAP5L, NCKIPSD, NCLN, NCMAP,
NCOA1, NCOA2, NCOA3, NCOA4, NCOA5, NCOA7, NCOR1, NCOR2, NCR3, NCR3LG1, NCSTN, NDC1, NDC80, NDE1, NDFIP1, NDFIP2, NDFIP2-AS1, NDNF, NDOR1, NDRG1, NDRG2, NDRG3, NDRG4, NDST1, NDST2,
NDST3, NDUFA10, NDUFA11, NDUFA12, NDUFA13, NDUFA6, NDUFA6-DT, NDUFA7, NDUFA8, NDUFA9, NDUFAB1, NDUFAF1, NDUFAF3, NDUFAF4, NDUFAF5, NDUFAF6, NDUFAF8, NDUFB1, NDUFB10, NDUFB2, NDUFB5, NDUFB6, NDUFB7, NDUFB9, NDUFC1,
NDUFC2, NDUFC2-KCTD14, NDUFS1, NDUFS2, NDUFS3, NDUFS4, NDUFS5, NDUFS7, NDUFV2, NDUFV2-AS1, NDUFV3, NEAT1, NECAB3, NECAP1, NECAP2, NECTIN1, NECTIN1-AS1, NECTIN2, NECTIN3, NEDD1, NEDD4, NEDD4L, NEDD8, NEDD8-MDP1, NEDD9,
NEGR1, NEIL3, NEK1, NEK10, NEK11, NEK2, NEK2-DT, NEK3, NEK4, NEK5, NEK6, NEK7, NEK9, NELFA, NELFB, NELFE, NEMP1, NEMP2, NEMP2-DT, NEO1, NEPRO-AS1, NET1, NETO2, NEU1, NEU3,
NEURL2, NEUROG2, NF1, NF2, NFAM1, NFAT5, NFATC1, NFATC3, NFE2, NFE2L1, NFE2L1-DT, NFE2L2, NFE2L3, NFE4, NFIA, NFIA-AS1, NFIB, NFIC, NFIL3, NFIX, NFKB1, NFKB2, NFKBIA, NFKBID, NFKBIL1,
NFKBIZ, NFX1, NFXL1, NFYB, NGEF, NGLY1, NGRN, NHEJ1, NHERF1, NHERF2, NHLRC1, NHLRC3, NHLRC4, NHP2, NHSL1, NIBAN1, NIBAN2, NIBAN3, NICOL1, NIFK-AS1, NIN, NINJ2, NINJ2-AS1, NINL, NIP7,
NIPAL1, NIPAL2, NIPAL3, NIPBL, NIPSNAP2, NIPSNAP3A, NISCH, NIT1, NIT2, NKAIN1, NKAIN4, NKAP, NKAPD1, NKAPP1, NKD1, NKG7, NKILA, NKIRAS1, NKIRAS2, NKRF, NKTR, NLE1, NLGN1, NLGN2, NLK,
NLN, NLRC3, NLRC4, NLRC5, NLRP1, NLRP12, NLRP3, NLRX1, NMD3, NME1, NME1-NME2, NME2, NME3, NME4, NMNAT1, NMNAT3, NMRAL1, NMRK1, NMT1, NMT2, NMUR1, NNT, NOB1, NOC2L, NOC3L,
NOC4L, NOCT, NOD1, NODAL, NOG, NOL10, NOL11, NOL12, NOL3, NOL4L, NOL7, NOL8, NOL9, NOLC1, NOM1, NOP10, NOP2, NOP56, NOP9, NORAD, NOSIP, NOTCH1, NOTCH2, NOTCH2NLA, NOTUM,
NPAT, NPBWR2, NPC1, NPC2, NPDC1, NPEPPS, NPHP1, NPHS1, NPIPB2, NPL, NPLOC4, NPM1, NPM2, NPM3, NPPA-AS1, NPR1, NPRL3, NPSR1-AS1, NPTN, NPTXR, NPW, NQO2, NQO2-AS1, NR0B2, NR1D1,
NR1D2, NR1H2, NR1H3, NR1I3, NR2C1, NR2C2, NR2F1, NR2F1-AS1, NR2F2, NR2F2-AS1, NR2F6, NR3C1, NR3C2, NR4A1, NR4A2, NR4A3, NRAS, NRAV, NRBF2, NRBP1, NRDC, NRDE2, NREP, NRF1, NRG4,
NRIP1, NRIP3, NRIP3-DT, NRL, NRM, NRN1, NRN1L, NRP1, NRROS, NRSN1, NRSN2, NRSN2-AS1, NSD2, NSD3, NSDHL, NSFL1C, NSL1, NSMCE1, NSMCE2, NSMCE4A, NSMF, NSRP1, NSUN2, NSUN4, NSUN5,
NSUN6, NT5C, NT5C2, NT5C3A, NT5DC1, NT5DC2, NT5DC3, NT5DC4, NTAQ1, NTMT1, NTN4, NTNG2, NTRK1, NUB1, NUBP1, NUBP2, NUBPL, NUCB2, NUDC, NUDCD2, NUDCD3, NUDT1, NUDT14, NUDT15, NUDT16-DT,
NUDT16L1, NUDT18, NUDT19, NUDT2, NUDT3, NUDT4, NUDT6, NUDT7, NUDT8, NUDT9, NUF2, NUFIP1, NUFIP2, NUMA1, NUMBL, NUP107, NUP153, NUP155, NUP160, NUP188, NUP205, NUP210, NUP214, NUP37, NUP42,
NUP43, NUP50, NUP50-DT, NUP54, NUP58, NUP62, NUP62CL, NUP85, NUP88, NUP93, NUP93-DT, NUP98, NUPR1, NUS1, NUTF2, NUTM1, NUTM2A-AS1, NVL, NXF1, NXN, NXPE3, NXPH1, NXPH3, NXT1, NYAP1,
OAF, OARD1, OASL, OAZ1, OAZ3, OBSCN-AS1, OBSL1, OCEL1, OCIAD2, OCRL, OCSTAMP, ODAD1, ODAD4, ODC1, ODF2, OFD1, OGA, OGFOD2, OGFOD3, OGFR, OGFRL1, OGT, OLA1, OLFM1, OLFM2,
OLIG1, OLMALINC, OLR1, OMA1, ONECUT3, OPA1, OPA3, OPLAH, OPN3, OPRL1, OPTN, OR10AA1P, OR56B3P, OR7E14P, ORAI1, ORAI3, ORC1, ORC2, ORC3, ORC5, ORM1, ORM2, ORMDL3, OS9, OSBP2,
OSBPL10, OSBPL11, OSBPL1A, OSBPL5, OSBPL6, OSBPL7, OSBPL8, OSBPL9, OSCAR, OSCP1, OSER1, OSER1-DT, OSGIN1, OSGIN2, OSM, OSR2, OST4, OTOP2, OTUB1, OTUB2, OTUD1, OTUD3, OTUD4, OTUD5, OTUD7B,
OTULIN, OTULIN-DT, OXA1L, OXA1L-DT, OXCT1, OXER1, OXNAD1, OXR1, OXSM, OXSR1, OXTR, P2RX1, P2RX4, P2RX5, P2RX5-TAX1BP3, P2RX6, P2RY10, P2RY11, P2RY14, P2RY2, P2RY6, P2RY8, P3H3, P3H4, P4HA1,
P4HA2, P4HA3, P4HB, P4HTM, PAAF1, PABPC1, PABPC1L, PABPC4, PABPN1, PACC1, PACRG, PACSIN1, PACSIN2, PACSIN3, PADI2, PAFAH1B1, PAFAH1B2, PAFAH1B3, PAFAH2, PAG1, PAICS, PAIP1, PAIP2, PAK1, PAK2,
PALB2, PALD1, PALLD, PALM, PALM2, PALM2AKAP2, PALM3, PALS1, PALS2, PAM16, PAN2, PAN3, PANK1, PANK1-AS1, PANK2, PANK3, PANX1, PAOX, PAPLN, PAPOLA, PAQR3, PAQR4, PAQR5, PAQR8, PAQR9,
PAQR9-AS1, PARAIL, PARD3, PARD6B, PARK7, PARL, PARM1, PARN, PARP1, PARP10, PARP11, PARP12, PARP16, PARP2, PARP3, PARP4, PARP8, PARP9, PARPBP, PARVB, PARVG, PASK, PATL1-DT, PATL2, PATZ1,
PAWR, PAWRP1, PAX5, PAXBP1-AS1, PAXIP1, PAXIP1-DT, PBK, PBLD, PBRM1, PBX2, PBX3, PC, PCAT7, PCBD2, PCBP1, PCBP1-AS1, PCBP2, PCBP4, PCCA, PCCB, PCDH9, PCDHGA10, PCDHGC3, PCED1A, PCED1B,
PCED1B-AS1, PCF11, PCGF2, PCGF5, PCGF6, PCID2, PCIF1, PCK1, PCK2, PCLAF, PCLO, PCM1, PCMT1, PCMTD1, PCMTD2, PCNA, PCNP, PCNX1, PCNX2, PCNX4, PCNX4-DT, PCSK1N, PCSK4, PCSK7, PCTP,
PCYOX1, PCYOX1L, PCYT1A, PDAP1, PDCD10, PDCD11, PDCD2, PDCD4, PDCD6, PDCD6IP, PDCL3, PDE2A, PDE2A-AS1, PDE3B, PDE4A, PDE4B, PDE4C, PDE4D, PDE4D-AS1, PDE4DIPP6, PDE5A, PDE6D, PDE7A, PDE8A, PDE9A,
PDF, PDGFC, PDGFRB, PDHB, PDHX, PDIA3, PDIA4, PDIA5, PDIA6, PDIK1L, PDK1, PDK2, PDK4, PDLIM1, PDLIM2, PDLIM5, PDLIM7, PDP2, PDPK1, PDPR, PDPR2P, PDRG1, PDS5A, PDS5B, PDSS1,
PDSS2, PDXDC1, PDXDC2P, PDXDC2P-NPIPB14P, PDXK, PDXP, PDXP-DT, PDZD2, PDZD7, PDZD8, PEA15, PEAK1, PEAK3, PEBP1, PEBP4, PECAM1, PECR, PEDS1, PEDS1-UBE2V1, PEF1, PEG10, PELATON, PELI3, PELO-AS1, PELP1,
PELP1-DT, PEMT, PEPD, PER1, PER2, PER3, PES1, PET117, PEX10, PEX11A, PEX11B, PEX12, PEX13, PEX14, PEX26, PEX3, PEX39, PEX5L, PEX6, PFAS, PFDN2, PFDN4, PFDN5, PFKFB1, PFKFB2,
PFKFB3, PFKFB3-AS1, PFKFB4, PFKL, PFKM, PFKP, PFN1, PFN2, PFN4, PGAM5, PGAP1, PGAP2, PGAP3, PGAP6, PGBD1, PGBD2, PGBD4, PGBD5, PGD, PGF, PGGHG, PGGT1B, PGK1, PGLS-DT, PGLYRP2,
PGM1, PGM2, PGM3, PGM5P2, PGRMC2, PGS1, PHACTR1, PHACTR2, PHACTR4, PHAF1, PHAX, PHC1, PHC2, PHC3, PHETA1, PHF1, PHF11, PHF12, PHF13, PHF19, PHF2, PHF20, PHF20L1, PHF21A, PHF23,
PHF3, PHF6, PHF7, PHF8, PHIP, PHKB, PHLDA1, PHLDA2, PHLDB1, PHLDB2, PHLDB3, PHLPP1, PHOSPHO1, PHOSPHO2, PHPT1, PHRF1, PHTF1, PHTF2, PHYH, PI16, PI4K2A, PI4K2B, PI4KA, PIAS2, PIAS3,
PIAS4, PICALM, PICK1, PIDD1, PIERCE1, PIERCE2, PIEZO1, PIF1, PIGB, PIGBOS1, PIGC, PIGG, PIGH, PIGK, PIGL, PIGM, PIGO, PIGO-AS1, PIGP, PIGQ, PIGS, PIGU, PIGV, PIGW, PIGX,
PIGZ, PIH1D1, PIH1D2, PIK3AP1, PIK3C2A, PIK3C2B, PIK3C3, PIK3CA, PIK3CA-DT, PIK3CD, PIK3CD-AS1, PIK3CG, PIK3IP1, PIK3R1, PIK3R2, PIK3R3, PIK3R4, PIK3R5, PIK3R6, PIKFYVE, PILRA, PIM1, PIM2, PIM3, PIMREG,
PIN4, PINK1, PINX1, PIP4K2A, PIP4K2B, PIP4K2C, PIP4P1, PIP4P2, PIP5K1B, PIP5K1C, PIP5KL1, PIPOX, PIR, PISD, PITHD1, PITPNA, PITPNA-AS1, PITPNB, PITPNC1, PITPNM1, PITX1, PIWIL2, PIWIL4, PJA1, PJA2,
PKD1, PKD1P6, PKD2, PKDCC, PKLR, PKM, PKMYT1, PKN1, PKN2-AS1, PKN3, PKP3, PKP4, PLA2G15, PLA2G1B, PLA2G2C, PLA2G6, PLAA, PLAAT3, PLAAT5, PLAC8, PLAC9, PLAG1, PLAGL1, PLAGL2, PLAU,
PLAUR, PLB1, PLCB2, PLCB3, PLCD3, PLCG1, PLCH1, PLCL2, PLCXD1, PLCXD2, PLD1, PLD3, PLD4, PLD6, PLEC, PLEK, PLEKHA1, PLEKHA2, PLEKHA3, PLEKHA6, PLEKHA7, PLEKHA8, PLEKHA8P1, PLEKHB1, PLEKHB2,
PLEKHF2, PLEKHG1, PLEKHG2, PLEKHG4, PLEKHG6, PLEKHH1, PLEKHH2, PLEKHJ1, PLEKHM1, PLEKHM1P1, PLEKHM2, PLEKHM3, PLEKHN1, PLEKHO1, PLEKHO2, PLGRKT, PLIN2, PLIN3, PLK2, PLK3, PLK4, PLOD2, PLOD3, PLP2, PLPP1,
PLPP6, PLPPR3, PLS1, PLSCR1, PLSCR4, PLVAP, PLXDC1, PLXNA2, PLXNA3, PLXNB1, PLXNB2, PLXNC1, PLXND1, PM20D2, PMAIP1, PMEPA1, PML, PMM1, PMPCA, PMPCB, PMS2, PMS2CL, PMVK, PNISR, PNKD,
PNMA1, PNN, PNP, PNPLA2, PNPLA7, PNPLA8, PNRC1, PNRC1-DT, PNRC2, POC1A, PODXL, PODXL2, POFUT1, POFUT2, POFUT3, POGK, POGLUT3, POGZ, POLD1, POLD3, POLD4, POLDIP2, POLDIP3, POLE, POLE2,
POLE3, POLE4, POLG2, POLH, POLI, POLM, POLR1B, POLR1C, POLR1E, POLR1F, POLR1G, POLR1H, POLR1HASP, POLR2C, POLR2D, POLR2E, POLR2F-AS1, POLR2G, POLR2H, POLR2I, POLR2J, POLR2J2, POLR2J2-UPK3BL1, POLR2J3-UPK3BL2, POLR2J4,
POLR2K, POLR2L, POLR2M, POLR3A, POLR3B, POLR3C, POLR3E, POLR3K, POM121, POM121C, POMGNT1, POMGNT2, POMK, POMP, POMT1, POMT2, POMZP3, POP4, POR, PORCN, PORCN-DT, POU2AF1, POU2F2, POU4F1, POU6F1,
PPA1, PPA2, PPARD, PPARG, PPARGC1B, PPAT, PPCDC, PPFIA3, PPFIA4, PPFIBP1, PPFIBP2, PPHLN1, PPIA, PPIAP27, PPIB, PPIC, PPID, PPIF, PPIG, PPIH, PPIL2, PPIL4, PPIL6, PPM1A, PPM1B,
PPM1D, PPM1F, PPM1G, PPM1H, PPM1J, PPM1K, PPM1K-DT, PPM1M, PPP1CA, PPP1CB, PPP1CC, PPP1R10, PPP1R11, PPP1R12C, PPP1R13B, PPP1R13L, PPP1R14B, PPP1R14B-AS1, PPP1R15A, PPP1R15B, PPP1R16B, PPP1R18, PPP1R21, PPP1R26, PPP1R35,
PPP1R37, PPP1R3B, PPP1R3D, PPP1R3E, PPP1R7, PPP1R8, PPP1R9B, PPP2CA, PPP2CB, PPP2R1A, PPP2R1B, PPP2R2A, PPP2R3C, PPP2R5A, PPP2R5B, PPP2R5C, PPP2R5CP, PPP2R5E, PPP3CA, PPP3CA-DT, PPP3CB, PPP3CB-AS1, PPP3CC, PPP3R1, PPP4C,
PPP4R1, PPP4R2, PPP4R3A, PPP5D1P, PPP6C, PPP6R1, PPP6R2, PPP6R3, PPRC1, PPT1, PPT2, PPT2-EGFL8, PPTC7, PRAG1, PRAM1, PRAME, PRAME-AS, PRANCR, PRC1, PRCC, PRCP, PRDM10, PRDM10-DT, PRDM11, PRDM16,
PRDM2, PRDM4, PRDM6-AS1, PRDM8, PRDX1, PRDX4, PRDX5, PRDX6, PRECSIT, PRELID1, PRELID2, PRELID3A, PRELID3B, PREP, PREPL, PREX1, PRG2, PRICKLE1, PRICKLE3, PRIM1, PRIM2, PRIMPOL, PRKAA1, PRKAB1, PRKAB2,
PRKACA, PRKACB, PRKAG1, PRKAG2, PRKAR1B, PRKAR1B-AS1, PRKAR2A, PRKAR2A-AS1, PRKAR2B, PRKCB, PRKCE, PRKCG, PRKCH, PRKCI, PRKCQ, PRKCQ-AS1, PRKCZ, PRKCZ-DT, PRKD2, PRKD3, PRKD3-DT, PRKN, PRKRIP1, PRMT1, PRMT2,
PRMT2IP, PRMT3, PRMT5, PRMT5-DT, PRNP, PROC, PROCR, PROK2, PRORP, PRORSD1P, PROS1, PROSER1, PROSER2, PROSER3, PROZ, PRP4K, PRPF3, PRPF38A, PRPF39, PRPF39-DT, PRPF6, PRPF8, PRPSAP1, PRR11, PRR12,
PRR13, PRR14, PRR14L, PRR15, PRR16, PRR29, PRR3, PRR5, PRR5-ARHGAP8, PRR5L, PRR7, PRRC2A, PRRC2B, PRRC2C, PRRG2, PRRG4, PRRT1, PRRT1B, PRRT2, PRRT4, PRRX1, PRSS27, PRSS35, PRSS56, PRSS57,
PRTG, PRTN3, PRUNE1, PRUNE2, PRXL2B, PSAP, PSAT1, PSCA, PSD2-AS1, PSD3, PSD4, PSEN1, PSENEN, PSIP1, PSKH1, PSMA1, PSMA2P3, PSMA3-AS1, PSMA6, PSMA7, PSMB1, PSMB3, PSMB4, PSMB7, PSMB8,
PSMB9, PSMC1, PSMC2, PSMC3IP, PSMC4, PSMC5, PSMD1, PSMD11, PSMD12, PSMD13, PSMD14, PSMD14-DT, PSMD3, PSMD4, PSMD6, PSMD8, PSMD9, PSME2, PSME3, PSME4, PSMF1, PSMG2, PSMG3, PSMG3-AS1, PSMG4,
PSORS1C1, PSPC1, PSPH, PSRC1, PSTK, PSTPIP1, PSTPIP2, PTAR1, PTBP1, PTBP2, PTBP3, PTCD1, PTDSS1, PTDSS2, PTEN, PTENP1, PTENP1-AS, PTGER1, PTGER2, PTGER4, PTGES2, PTGES2-DT, PTGES3, PTGES3P4, PTGR3,
PTGS1, PTHLH, PTK2, PTK2B, PTK6, PTK7, PTMA, PTOV1, PTOV1-AS1, PTP4A2, PTPA, PTPDC1, PTPMT1, PTPN11, PTPN12, PTPN13, PTPN18, PTPN2, PTPN21, PTPN22, PTPN3, PTPN4, PTPN6, PTPN7, PTPN9,
PTPRA, PTPRC, PTPRCAP, PTPRE, PTPRG, PTPRH, PTPRJ, PTPRK, PTPRM, PTPRN, PTPRU, PTRH2, PTRHD1, PTTG1IP, PTX3, PTX4, PUF60, PUM1, PUM2, PUM3, PURA, PURB, PURG, PUS1, PUS10,
PUS7, PUS7L, PUSL1, PVR, PVT1, PWWP2B, PWWP3A, PXDC1, PXK, PXMP2, PXN, PXT1, PXYLP1, PYCR1, PYCR2, PYGB, PYGL, PYGO1, PYGO2, PYM1, PYROXD1, PYURF, QARS1, QDPR, QKI,
QNG1, QRFP, QSER1, QTGAL, QTMAN, QTRT1, R3HCC1, R3HCC1L, R3HDM1, R3HDM4, RAB11A, RAB11FIP1, RAB11FIP3, RAB11FIP5, RAB12, RAB13, RAB14, RAB1A, RAB1B, RAB20, RAB21, RAB22A, RAB23, RAB24, RAB26,
RAB27A, RAB27B, RAB29, RAB2A, RAB2B, RAB31, RAB32, RAB33B, RAB33B-AS1, RAB35, RAB35-AS1, RAB37, RAB39A, RAB3D, RAB3IL1, RAB40C, RAB42, RAB43, RAB44, RAB4A, RAB4A-AS1, RAB4B, RAB5A, RAB5IF, RAB6A,
RAB6B, RAB7A, RAB7B, RAB8A, RAB9A, RABEPK, RABGEF1, RABGGTA, RABGGTB, RABL2B, RAC1, RAC2, RAC3, RACGAP1, RACK1, RAD1, RAD17, RAD21, RAD21L1, RAD23A, RAD23B, RAD50, RAD51C, RAD51D, RAD52,
RAD54L, RAD9A, RAD9B, RADX, RAF1, RAG1, RAI1, RAI14, RALA, RALB, RALGAPA1, RALGAPA2, RALGDS, RALGPS1, RALGPS2, RALY, RAN, RANBP1, RANBP2, RANBP6, RANBP9, RANGAP1, RANGRF, RAP1A, RAP1B,
RAP1GAP2, RAP1GDS1, RAP2A, RAP2B, RAP2C, RAP2C-AS1, RAPGEF1, RAPGEF2, RAPGEF3, RAPGEF4, RAPH1, RARA, RARB, RARG, RARS1, RARS2, RASA2, RASA3, RASAL1, RASAL2, RASAL2-AS1, RASAL3, RASD1, RASD2, RASGEF1B,
RASGEF1C, RASGRF1, RASGRP1, RASGRP2, RASGRP3, RASGRP4, RASIP1, RASL10B, RASL11A, RASSF1, RASSF1-AS1, RASSF2, RASSF4, RASSF5, RASSF6, RASSF7, RASSF8, RASSF8-AS1, RAVER2, RB1, RB1-DT, RB1CC1, RBBP5, RBBP7, RBBP9,
RBCK1, RBFA, RBKS, RBL1, RBL2, RBM12, RBM14, RBM14-RBM4, RBM15, RBM15-AS1, RBM15B, RBM17, RBM18, RBM22, RBM23, RBM24, RBM25, RBM26, RBM26-AS1, RBM27, RBM27-POU4F3, RBM28, RBM3, RBM34, RBM38,
RBM39, RBM4, RBM42, RBM45, RBM4B, RBM5, RBM6, RBM7, RBM8A, RBMS1, RBMS2, RBPJ, RBPMS, RBSN, RBX1, RC3H1-DT, RC3H2, RCAN1, RCAN3, RCBTB1, RCBTB2, RCC1, RCC2, RCE1, RCHY1,
RCL1, RCN1, RCOR1, RCOR2, RCOR3, RDH10-AS1, RDH11, RDH14, RDH5, RDUR, RDX, REC8, RECQL4, REEP2, REEP3, REEP5, REEP6, REG4, REL, REL-DT, RELA, RELB, RELL1, RELL2, RELN,
RELT, REN, REPIN1, REPS1, REPS2, RER1, RERE, REST, RETN, RETREG1, RETREG2, RETREG3, RETSAT, REV1, REV3L, REXO1, REXO2, REXO4, REXO5, RF02164, RFC1, RFC2, RFC3, RFC4, RFC5,
RFESD, RFFL, RFK, RFT1, RFTN1, RFX1, RFX2, RFX2-AS1, RFX3, RFX5, RFX5-AS1, RFX7, RFX8, RFXANK, RGL1, RGL2, RGL3, RGL4, RGMB, RGMB-AS1, RGN, RGP1, RGPD8, RGS1, RGS10,
RGS14, RGS16, RGS18, RGS19, RGS20, RGS3, RGS5, RGS9, RGS9BP, RHBDD2, RHBDD3, RHBDF1, RHBDF2, RHCE, RHEB, RHEX, RHNO1, RHOBTB1, RHOBTB3, RHOC, RHOD, RHOF, RHOG, RHOH, RHOQ,
RHOT1, RHOT2, RHPN2, RIBC1, RIC1, RIC8A, RIC8B, RICTOR, RIF1, RILP, RILPL1, RILPL2, RIMOC1, RIN1, RIN3, RING1, RINL, RINT1, RIOK1, RIPK1, RIPK2, RIPOR1, RIPOR2, RIPOR3-AS1, RLF,
RLIM, RMC1, RMDN1, RMDN2, RMDN3, RMI1, RMI2, RMND1, RMND5A, RMND5B, RMP24, RMP64, RMRP, RN7SKP114, RN7SKP130, RN7SKP175, RN7SKP276, RN7SL2, RN7SL346P, RN7SL371P, RN7SL382P, RN7SL471P, RN7SL494P, RN7SL521P, RN7SL525P,
RN7SL555P, RN7SL615P, RN7SL621P, RN7SL653P, RN7SL688P, RN7SL698P, RN7SL734P, RN7SL774P, RN7SL832P, RNA5S12, RNA5S13, RNA5S17, RNA5SP146, RNA5SP158, RNA5SP208, RNA5SP21, RNA5SP211, RNA5SP283, RNA5SP331, RNA5SP442, RNA5SP448, RNA5SP477, RNA5SP478, RNA5SP55, RNASE2,
RNASE4, RNASE6, RNASEH1, RNASEH1-DT, RNASEH2B, RNASEH2C, RNASEK, RNASEK-C17orf49, RNASET2, RND2, RNF103, RNF103-CHMP3, RNF11, RNF111, RNF113A, RNF114, RNF115, RNF125, RNF126, RNF130, RNF135, RNF138, RNF139, RNF139-DT, RNF14,
RNF141, RNF144A, RNF144B, RNF145, RNF146, RNF149, RNF157-AS1, RNF166, RNF168, RNF170, RNF182, RNF187, RNF19A, RNF19B, RNF2, RNF207, RNF212, RNF213, RNF214, RNF215, RNF216, RNF216P1, RNF220, RNF24, RNF25,
RNF31, RNF32, RNF32-DT, RNF38, RNF4, RNF40, RNF41, RNF43, RNF44, RNF6, RNF7, RNFT1, RNFT1-DT, RNFT2, RNGTT, RNH1, RNMT, RNPEP, RNPEPL1, RNPS1, RNU1-38P, RNU11, RNU12, RNU2-17P, RNU2-6P,
RNU4ATAC, RNU5B-1, RNU5E-4P, RNU5F-1, RNU5F-7P, RNU6-1, RNU6-1105P, RNU6-1110P, RNU6-112P, RNU6-1154P, RNU6-1262P, RNU6-1306P, RNU6-1309P, RNU6-2, RNU6-269P, RNU6-287P, RNU6-369P, RNU6-433P, RNU6-490P, RNU6-599P, RNU6-678P, RNU6-696P, RNU6-7, RNU6-728P, RNU6-745P,
RNU6-752P, RNU6-774P, RNU6-8, RNU6-813P, RNU6-919P, RNU6-990P, RNU6ATAC, RNU6ATAC32P, RNU7-183P, RNU7-195P, RNU7-27P, RNU7-70P, RNVU1-2, RNVU1-26, RNVU1-27, RNVU1-28, RNVU1-3, RNVU1-34, RNVU1-4, RNY1, RNY3, RNY3P11, RNY4P10, RO60, ROBO3,
ROCK1, ROCK1P1, ROCK2, ROM1, ROPN1L, ROR1-AS1, RORA-AS1, RP9, RP9P, RPA3, RPAIN, RPAP1, RPAP2, RPEL1, RPF2, RPGR, RPGRIP1, RPGRIP1L, RPH3AL, RPIA, RPL10A, RPL10P15, RPL11, RPL12, RPL13,
RPL13P5, RPL15, RPL17, RPL17-C18orf32, RPL17P41, RPL18, RPL18A, RPL19, RPL21, RPL21P2, RPL21P43, RPL22, RPL22L1, RPL22P19, RPL23, RPL23A, RPL23AP21, RPL23AP5, RPL23AP61, RPL23AP79, RPL23AP82, RPL23AP87, RPL24, RPL26, RPL26P5,
RPL27, RPL27A, RPL28, RPL29, RPL3, RPL30P12, RPL31, RPL32, RPL32P27, RPL34, RPL34-DT, RPL34P23, RPL34P29, RPL35, RPL35AP17, RPL36, RPL36A, RPL36A-HNRNPH2, RPL36AL, RPL36P11, RPL37, RPL37A, RPL37A-DT, RPL38, RPL39,
RPL39L, RPL41, RPL4P6, RPL5, RPL6, RPL7P17, RPL8P5, RPL9P14, RPLP1, RPLP2, RPLP2P4, RPN1, RPN2, RPP14, RPP21, RPP25L, RPP40, RPRD1A, RPRD1B, RPRD2, RPRM, RPS10, RPS10-NUDT3, RPS11P4, RPS12,
RPS14, RPS15, RPS15AP30, RPS16, RPS17, RPS17P1, RPS17P7, RPS18, RPS19BP1, RPS20, RPS20P28, RPS21, RPS21-DT, RPS24, RPS25, RPS25P10, RPS26, RPS27, RPS27A, RPS27AP6, RPS27L, RPS28, RPS29, RPS2P23, RPS2P32,
RPS3, RPS3A, RPS4X, RPS4XP16, RPS4Y1, RPS5, RPS6, RPS6KA1, RPS6KA3, RPS6KA4, RPS6KA5, RPS6KB1, RPS6KB2, RPS6KC1, RPS7, RPS7P1, RPS8, RPS9, RPSA, RPSAP31, RPTOR, RPUSD4, RRAGA, RRAGB, RRAGC,
RRAGC-DT, RRAGD, RRAS, RRAS2, RRBP1, RREB1, RRM1, RRM2B, RRN3, RRN3P1, RRP1, RRP15, RRP1B, RRP7A, RRP7BP, RRP8, RRP9, RSAD1, RSAD2, RSBN1, RSBN1L, RSF1, RSL24D1, RSPH3, RSRC1,
RSRC2, RSRP1, RSU1, RTCA, RTCB, RTEL1, RTEL1-TNFRSF6B, RTKN, RTKN2, RTL10, RTN1, RTN3, RTN4, RTN4R, RTTN, RUBCN, RUBCNL, RUFY2, RUFY3, RUMY2, RUNX2, RUNX3, RUSC1, RUSC2, RUSF1,
RUSF1-DT, RUVBL1, RUVBL2, RWDD1, RWDD2A, RWDD2B, RWDD3, RWDD3-DT, RWDD4, RXFP4, RXRA, RXRB, RXRG, RXYLT1, RYK, S100A10, S100A11, S100A12, S100A2, S100A4, S100A5, S100A6, S100A8, S100A9, S100P,
S100PBP, S1PR2, S1PR3, S1PR4, S1PR5, SAAL1, SAC3D1, SACK1A, SACK1G, SACM1L, SAE1, SAFB, SAFB2, SAG, SALL1, SAMD10, SAMD11, SAMD4A, SAMD4B, SAMD8, SAMM50, SAMSN1, SAMTOR, SANBR, SAP130,
SAP30, SAP30-DT, SAP30L, SAP30L-AS1, SAPCD2, SAR1A, SAR1B, SARAF, SARDH, SARS2, SART1, SASH3, SASS6, SAT1, SAT1-DT, SAT2, SATB1, SATB2, SAV1, SAXO2, SAXO3, SAXO4, SAXO5, SAYSD1, SBDS,
SBDSP1, SBF1, SBF2, SBK1, SBNO1, SBNO1-AS1, SBNO2, SC5D, SCAANT1, SCAF1, SCAF11, SCAF4, SCAF8, SCAI, SCAMP1, SCAMP3, SCAMP4, SCAMP5, SCAND1, SCAP, SCAPER, SCARB1, SCARB2, SCARNA16, SCARNA2,
SCAT1, SCAT8, SCD, SCFD1, SCG2, SCIMP, SCIRT, SCLT1, SCLY, SCMH1-DT, SCML2, SCN1B, SCN2A, SCN3B, SCN4B, SCN8A, SCNN1A, SCO1, SCO2, SCP2, SCPEP1, SCRIB, SCRN2, SCRT2, SCUBE1
